Organism: Mus musculus
Source: miEAA, KEGG mature

microRNAs (68):
mmu-miR-105, mmu-miR-1187, mmu-miR-1198-5p, mmu-miR-124-3p, mmu-miR-136-5p, mmu-miR-145a-5p, mmu-miR-185-5p, mmu-miR-1894-5p, mmu-miR-1943-5p, mmu-miR-1971, mmu-miR-1981-5p, mmu-miR-199a-5p, mmu-miR-2861, mmu-miR-291a-3p, mmu-miR-294-3p, mmu-miR-295-3p, mmu-miR-297b-3p, mmu-miR-301b-3p, mmu-miR-302a-3p, mmu-miR-302b-3p, mmu-miR-302d-3p, mmu-miR-3059-5p, mmu-miR-3082-5p, mmu-miR-3086-3p, mmu-miR-3086-5p,
mmu-miR-3091-3p, mmu-miR-3097-3p, mmu-miR-3105-3p, mmu-miR-320-3p, mmu-miR-328-3p, mmu-miR-329-3p, mmu-miR-331-3p, mmu-miR-344d-3p, mmu-miR-344e-3p, mmu-miR-3473a, mmu-miR-3473d, mmu-miR-34b-5p, mmu-miR-362-3p, mmu-miR-362-5p, mmu-miR-410-3p, mmu-miR-466a-3p, mmu-miR-466a-5p, mmu-miR-466d-3p, mmu-miR-466e-3p, mmu-miR-466e-5p, mmu-miR-466f-3p, mmu-miR-466i-3p, mmu-miR-466l-3p, mmu-miR-466n-3p, mmu-miR-466p-5p,
mmu-miR-467f, mmu-miR-467g, mmu-miR-486a-5p, mmu-miR-486b-5p, mmu-miR-509-3p, mmu-miR-509-5p, mmu-miR-511-3p, mmu-miR-532-3p, mmu-miR-574-5p, mmu-miR-669f-3p, mmu-miR-669m-3p, mmu-miR-674-5p, mmu-miR-692, mmu-miR-717, mmu-miR-741-3p, mmu-miR-882, mmu-miR-883a-5p, mmu-miR-96-5p

microRNA set: Drug metabolism - cytochrome P450
